# CEBPE

Organism: Homo sapiens
Source: Enrichr library Enrichr Submissions TF-Gene Coocurrence
Set type: genes that most often occur with a transcription factor in gene lists submitted by users
Resource: http://amp.pharm.mssm.edu/Enrichr

Genes (299):
ADAM8, ADGRE1, ADGRG3, ADM, ADORA3, AHNAK, AIF1, ALOX15, ALOX5, ALOX5AP, ANK1, ANPEP, ANXA1, ANXA2, ANXA3, AOAH, ARID3A, ATF3, ATP8B4, AURKB, BATF, BATF3, BCL3, BCL6, BHLHE40,
BIRC5, BTG2, C1QB, C1QC, C3, C5AR1, CAMP, CAPG, CBFA2T3, CCL2, CCL3, CCL4, CCL5, CCND1, CCR1, CCR2, CCR7, CD14, CD177, CD24, CD300LB, CD300LF, CD36, CD37, CD38,
CD44, CD52, CD9, CDC20, CDK1, CDKN1A, CEBPA, CEBPB, CEBPD, CELSR1, CFD, CLEC12A, CLEC4D, CLEC4E, CLEC5A, CLEC7A, CLU, COL18A1, CORO1A, COTL1, CPA4, CRISPLD2, CSF1, CSF1R, CSF2RB,
CSF3R, CST7, CSTB, CTSG, CX3CR1, CXCL10, CXCR2, CXCR4, CYBB, DDIT4, DDR2, DHRS3, DHRS9, DHX15, DLC1, DOK2, DOK3, DUSP1, DUSP2, DUSP6, E2F2, EFNA2, EGR1, EGR2, EGR3,
ELANE, ENO1, ETS1, ETS2, F10, FANCA, FCER1G, FCGR2B, FCGR3A, FES, FFAR2, FGFR1, FGR, FLI1, FOS, FOSB, FOSL1, FOSL2, FPR1, FPR2, FYB1, GADD45A, GADD45B, GADD45G, GAPT,
GATA1, GATA2, GDF15, GFI1, GLRX, GPR84, HCK, HECA, HES1, HHAT, HIC1, HMOX1, HOOK1, HOOK2, HOOK3, ID1, ID2, IER3, IFITM1, IFITM3, IGSF6, IL1B, IL1R1, IL1R2, IL1RN,
INHBA, IRF1, IRF4, IRF5, IRF7, IRF8, ISG15, ITGAL, ITGAM, ITGAX, ITGB2, ITM2C, JUN, JUNB, KLF1, KLF2, KLF4, KLF5, KLF6, LAPTM5, LCN2, LCP1, LGALS1, LGALS12, LGALS3,
LMNA, LRG1, LRIG1, LSP1, LTB4R, LTF, LY86, LYL1, MAFB, MCEMP1, MCM5, MELTF, MGST1, MKI67, MMP25, MMP8, MMP9, MPEG1, MPO, MRTFA, MS4A3, MYB, MYC, MYO1F, MYO1G,
NAPSA, NCF1, NCF2, NCF4, NCOA3, NFAM1, NFE2, NFIL3, NKG7, NPPC, NR1D1, NR4A1, NR4A2, NR5A1, OLFM4, OLR1, OSM, P2RX1, PADI4, PAEP, PGLYRP1, PHLDA1, PILRA, PIM1, PKN1,
PLAC8, PLAU, PLAUR, PLD4, PLEK, PRAM1, PRDM1, PRG2, PRTN3, PSTPIP1, PTGS2, PTP4A3, PTPN7, PXDN, PYGL, RAC2, RARA, RASGRP2, RGCC, RGS1, RGS18, RGS2, RHOU, RRM2, RUNX1,
RUNX2, RUNX3, RXRA, S100A8, S100A9, SELL, SELPLG, SEMA4A, SERPINB8, SERPINE1, SLA, SLC11A1, SLC16A3, SLC2A3, SLC40A1, SLC7A8, SLPI, SMAD3, SOAT2, SOCS3, SORL1, SORT1, SPHK1, SPI1, SPP1,
SRGN, STAT1, TAL1, TFEC, TGFBI, TGM2, THBS1, TINAGL1, TK1, TNF, TNFAIP2, TOP2A, TRAF3, TREM1, TRIB1, TRPM2, TSC22D3, TYROBP, UHRF1, UPP1, VCAN, XBP1, XK, ZBTB16
